cellular response to topologically incorrect protein
Rattus norvegicus, Gene Ontology annotations

Any process that results in a change in state or activity of a cell (in terms of movement, secretion, enzyme production, gene expression, etc.) as a result of a protein that is not folded in its correct three-dimensional structure.

Identifier: GO:0035967
Parent terms: is a cellular response to stress; is a response to topologically incorrect protein
Child terms with annotated genes: cellular response to unfolded protein (81); cellular response to misfolded protein (18)
Aspect: biological process
Evidence codes: ISO sequence orthology

Genes annotated directly (1):
- Hdac6 (histone deacetylase 6): involved in, ISO

Further genes annotated to more specific terms (96):
Agr2, Tmbim6, Vcp, Selenos, Ern1, Abcb10, Rpap2, Ero1b, Eif2ak4, Stc2, Herpud2, Asb9, Ube2w, Cav1, Atxn3, Bhlha15, Hspa1b, Tmed2, Umod, Asb11, Creb3, Amfr, Qrich1, Hspd1, Parp6,
Xbp1, Tmtc4, Ppp1r15a, Nfe2l2, Zbtb8os, Ermp1, Eif2s1, Ubr5, Ddit3, Ubr4, Atf4, Cul3, Daxx, Dnajc18, Casp12, Prnp, Atf3, Hspa1a, Parp8, Pdia6, ENSRNOG00000065699, Hspd1l1, Fgf21, Dnajb12, Erlec1,
Ern2, Herpud1, Atf6, Atf6b, Sdf2l1, Dnajc10, Dnajb14, Bag3, Optn, Wfs1, Tm7sf3, Akirin2, Cdk5rap3, Rnf7, Ifng, Rtcb, Stub1, Hspa5, Parp16, Rhbdd1, Hsf1, Ero1a, Aatf, Serp1, Derl3,
Ufd1, Ccnd1, Hspb8, Eif2ak3, Tbl2, Yod1, Os9, Sirt1, Pias2, Ptpn1, Klhl15, Ifnb1, Derl2, Derl1, Rnf126, Eif2ak2, Vapb, Pmp22, Stat3, Dnajc3, Creb3l1
